microRNA set: GO0033137 negative regulation of peptidyl serine phosphorylation
Species: Mus musculus
Database: miEAA, miRWalk GO mature

microRNAs (22):
mmu-miR-136-5p, mmu-miR-324-3p, mmu-miR-295-3p, mmu-miR-107-3p, mmu-miR-15a-5p, mmu-miR-124-3p, mmu-miR-17-5p, mmu-miR-301b-3p, mmu-miR-291a-3p, mmu-miR-292a-3p, mmu-miR-541-5p, mmu-miR-103-3p, mmu-miR-149-5p, mmu-miR-340-5p, mmu-miR-122-5p, mmu-miR-293-3p, mmu-miR-125b-5p, mmu-miR-29b-3p, mmu-miR-290a-3p, mmu-miR-19b-3p, mmu-miR-294-3p, mmu-miR-297a-5p
